Disease: cerebral artery occlusion
Species: Rattus norvegicus
Database: Rat Genome Database disease ontology annotations
Description: A cerebrovascular disease that is characterized by blockage in one or more of the cerebral arteries.
Identifier: DOID:10127
Parent terms: is a cerebral arterial disease
Evidence codes: ISO sequence orthology

Genes annotated directly (1):
- Ephb2 (Eph receptor B2): ameliorates, ISO PMID:18639535
